ornithine carbamoyltransferase activity
Bos taurus, Gene Ontology annotations

Catalysis of the reaction: carbamoyl phosphate + L-ornithine = phosphate + L-citrulline.

Identifier: GO:0004585
Parent terms: is a carboxyl- or carbamoyltransferase activity
Aspect: molecular function
Evidence codes: IBA biological aspect of ancestor; IEA electronic annotation; ISS sequence or structural similarity

Genes annotated directly (1):
- OTC (ornithine transcarbamylase): enables, IEA; ISS; IBA
